# Prune Belly Syndrome

Organism: Homo sapiens
Source: DisGeNET, all sources
Class: Disease or Syndrome

Score 0.3 or more (1):
- CHRM3 (cholinergic receptor muscarinic 3)

Score below 0.1, mostly text-mined (82):
- TSPO (translocator protein)
- TNF (tumor necrosis factor)
- VEGFA (vascular endothelial growth factor A)
- IFNG (interferon gamma)
- ITGAM (integrin subunit alpha M)
- ACTA2 (actin alpha 2, smooth muscle)
- ALB (albumin)
- IFNA1 (interferon alpha 1)
- IFNA13 (interferon alpha 13)
- IL1B (interleukin 1 beta)
- IL6 (interleukin 6)
- IL10 (interleukin 10)
- IL17A (interleukin 17A)
- ITGAX (integrin subunit alpha X)
- IL24 (interleukin 24)
- A2M (alpha-2-macroglobulin)
- PARP1 (poly(ADP-ribose) polymerase 1)
- ACAN (aggrecan)
- AKT1 (AKT serine/threonine kinase 1)
- ALDH2 (aldehyde dehydrogenase 2 family member)
- ANGPT2 (angiopoietin 2)
- ANPEP (alanyl aminopeptidase, membrane)
- SERPING1 (serpin family G member 1)
- VPS51 (VPS51 subunit of GARP complex)
- CASP3 (caspase 3)
- CASP8 (caspase 8)
- RUNX2 (RUNX family transcription factor 2)
- CCNG1 (cyclin G1)
- CD40 (CD40 molecule)
- CD68 (CD68 molecule)
- CEBPB (CCAAT enhancer binding protein beta)
- CFTR (CF transmembrane conductance regulator)
- COL11A2 (collagen type XI alpha 2 chain)
- CBLIF (cobalamin binding intrinsic factor)
- CXCL2 (C-X-C motif chemokine ligand 2)
- GSTM2 (glutathione S-transferase mu 2)
- GSTP1 (glutathione S-transferase pi 1)
- HIF1A (hypoxia inducible factor 1 subunit alpha)
- ICAM1 (intercellular adhesion molecule 1)
- IL4 (interleukin 4)
- LIFR (LIF receptor subunit alpha)
- MOG (myelin oligodendrocyte glycoprotein)
- MPO (myeloperoxidase)
- MRC1 (mannose receptor C-type 1)
- NINJ1 (ninjurin 1)
- OPRM1 (opioid receptor mu 1)
- SERPINE1 (serpin family E member 1)
- PECAM1 (platelet and endothelial cell adhesion molecule 1)
- SERPINA1 (serpin family A member 1)
- PTGS2 (prostaglandin-endoperoxide synthase 2)
- S100A9 (S100 calcium binding protein A9)
- CCL2 (C-C motif chemokine ligand 2)
- SELE (selectin E)
- SFTPD (surfactant protein D)
- SLC6A4 (solute carrier family 6 member 4)
- SYP (synaptophysin)
- HNF1B (HNF1 homeobox B)
- TGFB1 (transforming growth factor beta 1)
- TNFRSF1A (TNF receptor superfamily member 1A)
- TNFRSF1B (TNF receptor superfamily member 1B)
- XIST (X inactive specific transcript)
- CXCR4 (C-X-C motif chemokine receptor 4)
- SMC3 (structural maintenance of chromosomes 3)
- IL27RA (interleukin 27 receptor subunit alpha)
- DGCR2 (DiGeorge syndrome critical region gene 2)
- BCL2L11 (BCL2 like 11)
- ABCB6 (ATP binding cassette subfamily B member 6 (LAN blood group))
- EDIL3 (EGF like and discoidin domains 3)
- PADI4 (peptidyl arginine deiminase 4)
- NAT9 (N-acetyltransferase 9)
- IL37 (interleukin 37)
- IL22 (interleukin 22)
- CHD7 (chromodomain helicase DNA binding protein 7)
- WDR26 (WD repeat domain 26)
- IL33 (interleukin 33)
- NLRP3 (NLR family pyrin domain containing 3)
- LRG1 (leucine rich alpha-2-glycoprotein 1)
- COPD (Pulmonary disease, chronic obstructive, severe early-onset)
- LAMA1 (laminin subunit alpha 1)
- MIR21 (microRNA 21)
- CCR2 (C-C motif chemokine receptor 2)
- C20orf181 (chromosome 20 putative open reading frame 181)

UMLS: C0033770
